# tRNA-intron endonuclease complex

Organism: Bos taurus
Source: Gene Ontology annotations
Aspect: cellular component
Evidence codes: IEA electronic annotation; ISS sequence or structural similarity

A protein complex that catalyzes the endonucleolytic cleavage of pre-tRNA, producing 5'-hydroxyl and 2',3'-cyclic phosphate termini, and specifically removing the intron.

Genes annotated directly (2):
- TSEN34 (tRNA splicing endonuclease subunit 34): part of, IEA
- CLP1 (cleavage factor polyribonucleotide kinase subunit 1): part of, ISS; IEA

Identifier: GO:0000214
Synonyms: SEN complex; tRNA splicing endonuclease complex
Parent terms: is a nuclear protein-containing complex; is a endoribonuclease complex
